Organism: Homo sapiens
Source: Harmonizome
Chemical-gene interactions curated from literature

## 1-methylxanthine
A monomethylxanthine having the methyl group located at the 1-position. It is a metabolite of caffeine in humans. (Chemical Entities of Biological Interest Ontology, CHEBI_68443)
Genes: CYP1A2

## neurotensin NT79
Genes: NTSR2

## 1-carboxysalsolinol
Genes: COMT

## beauvericin
A trimeric cyclodepsipeptide composed from alternating methylphenylalanyl and hydroxyvaleryl residues. (Chemical Entities of Biological Interest Ontology, CHEBI_3000)
Genes: CASP3, CASP7, MAPK1, MAPK3, SRC

## octabromobiphenyl
Genes: MAPK3

## diphenylmethyl selenocyanate
Genes: NOS2, PTGS2

## JNJ 10397049
Genes: FSHB, HCRT, HCRTR2, LHB

## NCGC 00229600
Genes: TSHB, TSHR

## 5'-deoxy-5-fluorocytidine
A N-glycosyl compound that has formula C9H12FN3O4. (Chemical Entities of Biological Interest Ontology, CHEBI_80627)
Genes: CDA, CES1, CES2

## cinerubine A
Genes: NR3C1

## chrysene,2-diol-3,4-epoxide-1
Genes: GSTA3, GSTA4, GSTM1, GSTP1

## 4-nitrobenzylthioinosine
Genes: SLC29A1, SLC29A2

## 1,2,4,5-tetrabromobenzene
Genes: CAT

## 3,3',5-trichlorobenzidine
Genes: AHR

## acivicin
An L-alpha-amino acid that is L-alanine in which the methyl group is replaced by a (5S)-3-chloro-4,5-dihydro-1,2-oxazol-5-yl group. A glutamine analogue antimetabolite, it interferes with glutamate metabolism and several glutamate-dependent synthetic enzymes. It is obtained as a fermentation product of Streptomyces sviceus bacteria. (Chemical Entities of Biological Interest Ontology, CHEBI_74545)
Genes: CFTR, GGT1

## remogliflozin etabonate
Genes: SLC5A2

## naphtho(1,2-b)fluoranthene
A carbopolycyclic compound that has formula C24H14. (Chemical Entities of Biological Interest Ontology, CHEBI_82497)
Genes: AHR

## gamisopoonghwanghyul-tang
Genes: IL10, IL1B, IL4, IL6, TNF

## N(6)-cyclopentyladenosine
Genes: ACHE, ADORA1, LEP, OPRM1, SLC9A1

## isomethyleugenol
A phenylpropanoid that has formula C11H14O2. (Chemical Entities of Biological Interest Ontology, CHEBI_14469)
Genes: GSTA1, GSTA2, GSTA3, GSTM1, GSTM2, GSTP1

## cloflucarban
Genes: CYP1A1, CYP1A2

## Methysergide
Genes: ADRA1A, CALCA, HTR1B

## dechloroethylcyclophosphamide
A phosphorodiamide that has formula C5H12ClN2O2P. (Chemical Entities of Biological Interest Ontology, CHEBI_80558)
Genes: CYP2B6, CYP3A4, CYP3A5

## cysteinyl-leukotriene
Genes: MAPK1, MAPK3

## 1'-hydroxyestragole
Genes: HSD17B2

## Tolperisone
Genes: SLC22A2

## olaquindox
Genes: BAX, BCL2, CASP9, PARP1, TP53

## Isosorbide Dinitrate
A glucitol derivative that has formula C6H8N2O8. (Chemical Entities of Biological Interest Ontology, CHEBI_6061)
Genes: G6PD

## Roxarsone
An organoarsonic acid where the organyl group is 4-hydroxy-3-nitrophenyl. (Chemical Entities of Biological Interest Ontology, CHEBI_35817)
Genes: ENPP2, MMP9, NOS3, VEGFA

## gimeracil
Genes: DPYD


Collection: CTD Gene-Chemical Interactions
